Organism: Mus musculus
Source: Mouse Genome Informatics, Mammalian Phenotype annotations of single-gene genotypes

Genes whose perturbation gives this phenotype (10):
- Poglut1 (protein O-glucosyltransferase 1): Poglut1<wsnp>/Poglut1<wsnp> PMID:15755804; Poglut1<wsnp>/Poglut1<wsnp> PMID:9636176
- Mixl1 (Mix paired-like homeobox): Mixl1<tm1Robb>/Mixl1<tm1Robb> PMID:12117810; Mixl1<tm1.1Robb>/Mixl1<tm1.1Robb> PMID:12117810
- Fgfr1 (fibroblast growth factor receptor 1): Fgfr1<tm1Jrt>/Fgfr1<tm1Jrt> PMID:8001822; Fgfr1<tm3Jrt>/Fgfr1<tm3Jrt> PMID:9694798; Fgfr1<tm3.1Jrt>/Fgfr1<tm3.1Jrt> PMID:9694798; 1 more
- Nup133 (nucleoporin 133): Nup133<mermaid>/Nup133<mermaid> PMID:15755804
- Exoc4 (exocyst complex component 4): Exoc4<Gt(SABetageo4)Sor>/Exoc4<Gt(SABetageo4)Sor> PMID:9441674
- Gt(ROSA)26Sor (gene trap ROSA 26, Philippe Soriano): Gt(ROSA)26Sor<tm3(tetO-EGFP,-RNAi:T)Bgh>/Gt(ROSA)26Sor PMID:22995555
- Prkar1a (protein kinase, cAMP dependent regulatory, type I, alpha): Prkar1a<tm1Gsm>/Prkar1a<tm1Gsm> PMID:12004056
- Itga5 (integrin alpha 5 (fibronectin receptor alpha)): Itga5<tm1Hyn>/Itga5<tm1Hyn> PMID:7508365
- Epb41l5 (erythrocyte membrane protein band 4.1 like 5): Epb41l5<lulu>/Epb41l5<lulu> PMID:15755804
- Ddx11 (DEAD/H box helicase 11): Ddx11<cetus>/Ddx11<cetus> PMID:15755804; Ddx11<cetus>/Ddx11<cetus> PMID:22678773

Phenotype: decreased paraxial mesoderm size
reduced size or deficiency of the mesoderm lying at either side of the midline embryonic notochord that, on segmentation, forms the paired somites
Identifier: MP:0012183
Synonyms: decreased paraxial mesenchyme size; decreased somitic mesoderm size
Parent terms: is a abnormal paraxial mesoderm morphology
